Organism: Mus musculus (genes given as human orthologs)
Source: Harmonizome dataset Allen Brain Atlas Adult Mouse Brain Tissue Gene Expression Profiles
Set type: tissue
Association: gene-tissue associations by differential expression of gene across tissues
Measurement: gene expression by in situ hybridization

High expression (537):
ZNF175, NAF1, BET1L, PJVK, RAB6B, PI4KA, NEUROG1, PJA1, PLD1, SLITRK1, NPNT, SLC61A1, COX18, LAMC2, LSM11, LYRM1, NUDT17, SPTAN1, DSCC1, POFUT4, RFX2, BHLHE40, SLC41A2, ARNT, MLLT11,
TNFRSF11A, CRBN, MATR3, MAP3K9, C17orf75, SEC11A, SEPTIN1, FAM227B, ROS1, FANCI, STRN4, RANBP9, HNF1A, SMYD5, ADNP2, POLI, CELA2A, TIMM13, LACTB2, PIGC, PGM2L1, TENT4A, PRND, DKK3, TM9SF1,
RBPMS, KBTBD4, AKR1C4, C5orf63, FLRT1, WIPF2, CCDC71L, MAPK8IP3, NAT2, SPECC1L, MAF1, GML, FHIP1B, FANCC, YBX3, SMARCA4, PSMC3IP, SPAM1, PKN1, SHARPIN, SEC14L3, SYT1, MEI4, CHRNG, ST3GAL5,
OCSTAMP, ATXN7L3, CAPN13, CFAP90, MCAT, KPNA6, SF3B1, KIF24, TBC1D30, C11orf68, FGF6, FANCB, TRIM32, B3GNT1, CLEC5A, CCDC18, SLC28A1, WDR37, NAT8, OSBPL1A, MECP2, FBXL8, R3HDM2, MAGI2, LDB2,
TMEM45B, LINGO2, ARC, ANGPT4, INTS12, EIF4E, DHX16, NUDT16L1, LDB1, CSRNP3, ZBTB42, TAF2, EPOP, CREG2, CTTNBP2NL, PIM3, PPP3R1, IKZF2, PSD3, ING2, FAM167B, UBE2M, LSR, DSG3, PPP1R14D,
NCF4, HCFC2, ATOH8, ROCK2, NHERF4, PAX2, FBXO41, PFKM, TNKS2, CCK, BORCS6, PAK4, ADAP1, SCGB1A1, ESF1, ACYP1, SLC66A1, UQCRQ, LOC102723903, KCNQ5, IGSF9B, MST1R, ODAM, GIPC2, PPIL1,
HTATIP2, MED14, OBP2B, NDST3, PKNOX2, NDUFAF4, RAB33A, TMEM132D, MAP9, TMEM151A, HSPH1, DUSP7, IFRD1, IER5L, CNNM1, ELOVL2, PARP2, RNF144A, JCAD, MAFF, PRKCE, CASQ1, ATP1A1, FAM76A, APBA3,
YEATS4, CACNA1S, FXYD7, RP9, CD3G, VPS13A, UPF3A, ACOT9, CDS1, DVL1, SERINC1, IRGC, CD7, ZNF354C, DMRT2, HSPBP1, SHISA5, C1R, RGS13, NEMP1, PTPN23, DCPS, TMEM44, CASP8, VCF1,
CARS1, HEMK1, EGR1, SEPTIN9, EPOR, NAIF1, OR5I1, CHD1L, SPATA2, CCDC124, GPAT3, PPP1R27, GDF2, PSMC3, NLGN1, MINPP1, SPATA31F1, TES, CDC25B, CAMK2A, GLMN, TTC38, DNM2, NET1, MDH1,
CHCHD2, C20orf173, GMEB2, NFIX, PTPN14, RNF186, SUSD4, ZYG11A, CREBBP, DEPDC1, PIK3C2G, CYFIP2, NSD3, WDR17, ZNF593, CDH12, LINGO1, KCNN4, RCN3, CADM2, CYB5D1, GALNT9, DDIT3, EFL1, CLCN2,
KEL, MBD3, FERMT2, THRB, MXD1, TFAM, POP1, LIMS2, LGALSL, H2BW2, VIP, ASAP1, NRN1, LRRK1, RGS4, MAPRE3, RPAP3, RP1L1, LRP1, TMEM256, ACTL9, ZNF260, ZAR1, SLC3A2, LDHA,
TOE1, RHOC, ELP1, POLG, ABCB6, PDZRN3, PLA2G2E, BLTP3B, CHD5, TRIAP1, VTI1A, HOXB1, FBXL14, MKNK2, STARD8, BCL11A, LEO1, STEEP1, SLC25A45, TMEM81, FYB1, TEX30, SUMO2, OR2AG1, LOC100129924,
SMPDL3B, SLC27A5, GNB1L, CEBPE, GBA2, GALR3, CNBP, TRIM10, WNT10A, TINAG, TRIM23, WDR83, ZNF365, ZSCAN10, NEU1, IL20RA, KLHDC3, FADD, HAUS7, KREMEN2, CYP2C8, HPS6, PACSIN1, TRIM31, GATAD2B,
FAM3B, DNAH10, SPRED3, LARP6, IGFBP4, THY1, DENND5B, RAB39B, C2CD4C, PIGW, FBXW7, MTERF2, SULF2, ST6GALNAC3, RCOR2, GRIN2B, DUSP3, ARHGAP32, LDHC, CCNG1, ADIPOR1, ENTREP2, TIPRL, UGT1A6, TRIT1,
CDK10, HES2, SH2D3C, SYN1, BTBD10, RAB11FIP4, NT5C3A, RNF169, GNL3, ADRA1D, ALAS2, PPP1R3F, TMOD2, SS18L2, GUCY1B1, PFKP, TNFSF4, UBTD2, ADGB, DUSP14, FHIP1A, PYGM, CYP4F2, SERBP1, WDR25,
ADGRD1, EPG5, FYB2, SEMA6B, CYS1, POLR2H, MAN2A1, FBXO11, RPTOR, INSM2, PACSIN3, CTNNA2, GNRHR, KLHL32, CPNE8, BTBD8, EDEM2, POPDC2, ANGPTL1, SLC4A10, BMP1, ZP2, CBX6, CYP39A1, KCNH5,
CDPF1, TIPE1, PDE1A, NUDT5, FAM135A, MAPK10, CYB5R4, FGF8, UBL4B, PCK2, RNF114, PPY, DVL2, PIN1, DDIAS, DUSP6, POLR2D, NCEH1, ZNF334, LIN37, ATRIP, MRPS17, B3GNT7, FSCN1, TRAPPC12,
CLP1, IBA57, HVCN1, HKDC1, ABHD14A, ACY3, DAB2, TMEM119, GAL3ST2, DDX56, LRCOL1, FAM151B, FXN, SMTNL1, EIF2S2, LMCD1, CORT, SAP30BP, NLRP3, CSTPP1, ABCD2, CDK15, POMGNT1, TTC13, SATB1,
SRM, MAN1C1, SUN1, GLT8D2, OR4N5, AP4S1, HERC4, BLVRB, WDR62, PPRC1, FAAP24, MYSM1, TMEM8B, CA5A, MKRN3, CLDN23, GPR33, SLC10A3, RPL19, ACAP1, RALGPS1, BRI3, FGA, ABCB4, BECN1,
DCTN6, SH3YL1, ABO, MLIP, HECW2, CDIN1, CDKL3, TMEM200A, SOX15, ZFP37, IER5, SYTL2, CAMP, SGTB, SNCB, RPE, STON2, CCDC175, VSIG1, OSBPL8, LMF1, HOXC12, EYA4, RB1, FOXF2,
SCN1B, EXOSC10, TMEM217, SIM1, TNFRSF13B, SSBP1, SLC39A1, UBE2T, ZNF559-ZNF177, SATB2, CACNB4, EVC2, AGRP, ATF7IP2, NDUFA12, FOSB, LAMP5, TSLIG2, SERTAD3, SNX25, AIFM3, PUS7L, LOC101928761, DCLRE1A, SACK1F,
MATK, TMPRSS11E, SLC10A5, MAST3, CDC26, COQ9, JSRP1, LTB, AGPAT1, SAMD11, MRTFB, KLF15

Low expression (649):
ODAD2, LRCH1, LSS, TEKT3, RNF138, ASCC3, TMC6, TAS2R42, CA1, TMEM101, SLC6A16, CRB1, EFNA4, FCER1G, AIF1L, UFL1, GPR82, FAM90A1, COPB2, ISLR2, CDH16, IRF1, ABCG2, GPRC5A, CPSF4L,
OR4C45, GPR35, FAAP100, LGALS8, EIF2AK1, CYP7A1, CPA6, ZNF202, HCRTR2, TAS2R4, OSGIN1, IL1A, ARID1A, PAOX, SERPINB13, ABCA9, EPS15L1, CHAD, TTC12, DYTN, TSPEAR, ID4, CFD, TMPRSS15, WDSUB1,
ERCC8, GLYAT, CLDN14, SLC13A1, ASB2, RAB7A, GPR65, METAP1D, SEPTIN14, PNMA3, SCGB3A2, LCP1, CEP68, ZNF595, PTGR2, ZFAND5, COMTD1, PCOLCE2, ADRA2B, APOE, FMO5, SLC6A4, TP53INP1, AGBL3, FKBP14,
STEAP4, TFF3, TACR2, NPHS2, NUP43, RTP2, ADAMTS5, SPG11, GBP3, AKAP8, ARMH4, PDE6D, IFT70A, OS9, FBXL4, SPMIP9, AQP7, IL13RA2, GGN, FIMP1, TSPAN4, ZNF502, DLK1, RAD9B, PCDH17,
BARD1, BCL2L12, DCBLD1, ACADSB, SHMT2, RANBP10, IFNE, FHAD1, MATN1, FOXI1, SPAG1, TRAPPC3L, TMEM171, PAG1, ATP1B4, WTIP, COQ4, CD3E, CFL2, XPA, GPN3, TTC29, ASB4, CCDC146, SSPOP,
MARVELD2, MEIG1, GPR45, IRF6, CIDEB, CLIC5, LIG1, EGFL6, ADGRF2P, EHD4, CDX2, TPO, PANX3, NELFE, MTX2, ATM, INHBC, KLHL5, NRF1, SYT4, MCTP1, METTL21A, ZSCAN22, TSLP, CHIC2,
BBS10, MYOZ1, C3orf18, P2RY6, TRAPPC2L, MAOB, POLR3E, UTP6, A1CF, MRPS5, DUT, ACOXL, TM7SF2, ZBTB20, GPR68, LARP7, VMO1, BNC1, RNF151, LDHD, CMTM7, TNS4, VAT1, BST1, CPSF3,
SLC2A9, LOC730159, PTDSS2, SLC31A1, ARHGAP22, C3orf38, CDK1, FOXD3, ATP2B3, VPS13C, PLCH1, FASTKD4, P2RX7, PGM1, POPDC3, KARS1, WFDC2, TRAF3IP3, CCDC157, TANC1, SMAD5, NTS, VCP, DYRK1A, ZNF488,
EFCAB5, MUC20, KRTAP13-2, DMC1, KATNA1, MRNIP, HIGD1B, PAX8, LAPTM5, ADAMDEC1, SMIM8, NAA16, PRLR, CRP, DLX3, MYH7, ARMH3, ANXA9, ANKRD1, MYBBP1A, RORC, P4HA2, NCAPG2, NGDN, CORO1C,
NUDT21, DGKA, TRPC4AP, SCARA5, ABCD4, ZNF438, AHRR, AGPAT3, SH3TC2, TAS2R60, ARHGAP6, NOD2, TMC1, UGT1A3, TMEM35A, ZAN, GPC3, TEAD2, RPS13, ATG4A, CNN1, SARNP, AP3S2, CDC34, ETAA1,
EMG1, FLI1, ZFAND2B, SHROOM1, CXCR4, PEX7, FGF2, RFTN2, RNPC3, FOXF1, NUP37, SDR9C7, ABHD5, LAMA1, MMS22L, AXL, NAPEPLD, CATSPERB, SLC25A10, HGD, GNAT1, RIN2, ZNF384, MFSD1, AQP9,
MCOLN3, EGF, BTLA, MGARP, LMO1, KIFC1, SPRY1, SMIM3, ODAD4, YDJC, GDAP2, ARSI, VPS72, NHERF2, OR4C3, DDC, SDC2, FSCN2, ABRACL, RFTN1, TRMT10C, GJA8, CDC14B, CLPTM1, PBX3,
POLR1H, DPYSL4, MDC1, GIMAP8, FTCD, MRPS28, ZNF654, TRIM42, SLC45A3, ARHGAP28, FAIM, GALR2, TMEM9, C2orf68, TBATA, ZDHHC20, NUBPL, PDSS2, DHRS7, LEF1, ABHD15, TNFAIP3, SF3A1, SLC12A1, F2R,
GPR171, CD44, MAPRE1, P2RX3, BLTP2, PCNA, RNASE4, NECAB2, FDPS, PDGFRL, MYBPH, CCT2, SIPA1L3, RPGRIP1L, BOP1, TPPP3, GAL, FBLN7, CYP20A1, FGFRL1, CNTD1, HINFP, PFDN2, SNX22, DNAH11,
TGFBR2, NMUR1, CERS3, EFHD1, SYT6, MIP, MS4A13, TEKT1, BAHCC1, PEG10, GPALPP1, LMO2, LRSAM1, DTNA, MMACHC, MMRN2, MTRES1, BIRC3, UBD, PLTP, NSUN5, RADIL, CHRNB2, EIF2B4, SYNE4,
YTHDF3, CD274, ASAH2, EIF2AK4, FGF21, ALG2, BMP2, KRT14, GABRQ, SLC44A4, CTNNBIP1, PRR15L, IL33R, PAPSS2, TMA16, RNF139, STAT3, JKAMP, GTF3C1, EXOC6, MCEMP1, TFAP2E, SLC30A7, LIPE, TEKT4,
TFB1M, PCF11, MAGEL2, MSTO1, TSSK2, GLMP, IFT52, TARBP2, TCTA, CD4, GNG11, NXPH4, DLL1, HMCES, DIS3L, ARL8A, THOC3, GSN, SH3GL3, ODAPH, CDH4, DBI, MRGPRD, SLC22A12, TRAPPC5,
FGL2, CDCA7, SLC26A6, NXPE2, ITIH5, RHOD, SLC28A3, LAT, LGALS9B, OR10A2, ELL3, CMTM8, C19orf47, KIF5B, FOXA1, GDF5, SHC4, CRADD, PLXNA3, CACHD1, SLC36A4, FRMD4A, RBM19, SEC24D, TMLHE,
CDC25A, DSC2, CDRT4, CATSPER3, ZHX1, HMOX1, ITPK1, AP3S1, SNX20, USP48, ALOX5AP, EPX, MMUT, GNPDA2, DAAM1, WDR33, ARHGAP19, PDZK1, ORMDL1, TPMT, FAM120B, BNIPL, PAK2, ME1, ADCY5,
TLR2, CXCR5, ADAMTS1, ITFG1, FUCA2, HARS1, DHX29, FLYWCH1, ENO4, COX10, CLCN5, SPIDR, SNCAIP, FXR1, CEP170, CFAP298, DHX40, GFUS, DMBX1, GTF2I, NR3C2, CARD9, ADGRG2, MORC4, HHAT,
SCYL1, GLIS2, TMEM125, DRAP1, CISD3, GJD3, MAB21L1, RAB9A, TMEM147, CCNA2, TRIM6, MKRN1, SLC17A8, ZMAT5, EIF4G2, HOOK3, HTR1B, RPS28, CCDC181, PHKB, FAM178B, ZBTB48, DENND10, MRPL57, AGA,
OCA2, TULP4, CDC42EP1, APOC2, STK3, ZC3H8, POFUT2, EIF4G1, OR4K1, CLPSL2, ZNF362, NBR1, BAIAP2L1, CNGA4, EXOSC3, ZNF598, LRP8, UMPS, WNT11, UBE2C, BBS2, MYH11, TRIQK, HYAL3, MAP2K3,
ARHGAP24, PRR5L, POU2AF2, RGS7, SEMA4A, CARD19, RUNX3, TPPP2, TRPC7, THUMPD1, ALDH18A1, EIF6, EID3, TMEM207, SLAIN1, ATRAID, CHEK1, CARD11, FXYD3, OGDH, DTX3, MYO1G, NGFR, TMEM219, B4GALT4,
DENND5A, MCF2, NME3, TMEM186, ADGRG7, PIGQ, LRP5, ZBTB39, BBS7, ERAP1, INTS1, HEATR5B, SACK1H, MUC13, POU4F3, IL36R, SH3BP5L, FNDC8, DYNLT4, ALDH9A1, RPS19, AMPD2, TMEM120B, MAPK3, FGB,
PAPOLA, TMEM100, ASB11, CMC1, TNNT2, RRM1, VAC14, ENTPD6, AKAP14, HEPACAM, ZNF786, AMBP, URGCP, LOC100507656, GTF3C6, MAGEB5, PTTG1IP, MDH1B, EMILIN2, POC5, TSPAN9, PWWP3B, BATF3, CREB3L2, AGPAT4,
RPS6KA5, FASLG, NDUFV3, HPD, VTA1, JAM2, ALX1, CANT1, HOXC11, FAH, MATCAP2, MBTD1, MRPS22, MAN2B2, ERICH6, C18ORF21, WNT4, CAPNS1, PROX2, ERCC4, DNAJC15, GTF2H2, WDR55, C5AR1

Gene list: Retrosplenial area, dorsal part
